Organism: Xenopus tropicalis
Source: Alliance of Genome Resources disease annotations
Evidence codes: IEA electronic annotation

Associated genes (1):
- epb41l1 (erythrocyte membrane protein band 4.1-like 1): implicated via orthology, IEA based on EPB41L1 (Hsa)

Disease: autosomal dominant intellectual developmental disorder 11
An autosomal dominant intellectual developmental disorder that has material basis in an autosomal dominant mutation of the EPB41L1 gene on chromosome 20q11.23.
Identifier: DOID:0070041
Synonyms: autosomal dominant mental retardation 11; autosomal dominant non-syndromic intellectual disability 11; chromosome 20q11-q12 deletion syndrome; EPB41L1-RELATED CONDITION; INTELLECTUAL DISABILITY, AUTOSOMAL DOMINANT 11; MRD11
Parent terms: is a autosomal dominant intellectual developmental disorder
